exocrine pancreas
Mus musculus, Alliance of Genome Resources curated wild-type expression

Identifier: EMAPA:35328
Parent terms: is a exocrine gland; part of pancreas
Child terms with annotated genes: pancreatic acinus (83)
Aspect: anatomical structure

Genes expressed here (22):
- Mki67 (antigen identified by monoclonal antibody Ki 67): (TS23, immunohistochemistry) PMID:28766996
- Ssc5d (scavenger receptor cysteine rich family, 5 domains): (TS28, immunohistochemistry) PMID:21217009
- Ins1 (insulin I): (TS28, immunohistochemistry) PMID:7493641
- Cdh1 (cadherin 1): (TS28, immunohistochemistry) PMID:7493641
- Amy (amylase complex): (TS28, immunohistochemistry) PMID:8861960; (TS28, immunohistochemistry) PMID:7867492; 4 more
- Tbx3 (T-box 3): (TS28, immunohistochemistry) PMID:21867776
- Plod3 (procollagen-lysine, 2-oxoglutarate 5-dioxygenase 3): (TS28, immunohistochemistry) PMID:16996725
- Hnf4a (hepatic nuclear factor 4, alpha): (TS28, immunohistochemistry) PMID:17996499
- Tmem184a (transmembrane protein 184a): (TS28, immunohistochemistry) PMID:19097053
- Dmbt1 (deleted in malignant brain tumors 1): (TS28, immunohistochemistry) PMID:8543783
- Cdh4 (cadherin 4): (TS28, immunohistochemistry) PMID:7493641
- H1f0 (H1.0 linker histone): (TS23, immunohistochemistry) PMID:28766996; (TS28, immunohistochemistry) PMID:28766996
- Arf6 (ARF GTPase 6): (TS27, RNA in situ) PMID:21069828; (TS28, RNA in situ) PMID:21069828
- Dmd (dystrophin, muscular dystrophy): (TS28, knock-in reporter) PMID:9626497
- Atxn3 (ataxin 3): (TS28, immunohistochemistry) PMID:15233999
- Cd2ap (CD2-associated protein): (TS28, immunohistochemistry) PMID:18177421
- Ins2 (insulin II): (TS28, immunohistochemistry) PMID:7493641
- Cpa1 (carboxypeptidase A1, pancreatic): (TS28, immunohistochemistry) PMID:21867776; (TS27, immunohistochemistry) PMID:21856296; 2 more
- Ptf1a (pancreas specific transcription factor, 1a): (TS28, immunohistochemistry) PMID:11960711; (TS27, immunohistochemistry) PMID:11960711; 2 more
- Gata4 (GATA binding protein 4): (TS28, immunohistochemistry) PMID:15539431
- Nes (nestin): (TS28, immunohistochemistry) PMID:17366624
- Nr5a2 (nuclear receptor subfamily 5, group A, member 2): (TS28, RNA in situ) PMID:10559496

Further genes annotated to more specific terms (74):
Adamts5, Adgre5, Adipor2, Aff1, Aqp12, Bhlha15, Ca9, Cela2a, Celsr2, Cldn1, Cldn3, Cldn5, Cldn7, Clu, Ctsc, Eea1, Esrrg, Etl4, Extl3, Fgfbp1, Foxa2, Gabra4, Gba1, Gjb1, Gpx3,
Gsk3b, Ica1, Islr, Itln1, Lamp1, Lats1, Lats2, Lipa, Lmbr1l, Map7, Mapkapk2, Mtmr1, Mtmr2, Muc1, Myc, Nf2, Notch1, Onecut1, Pam16, Pde11a, Pdx1, Phpt1, Pkd1, Pkd2l2, Plagl1,
Ppard, Ppm1f, Ppm1g, Prss2, Pygo2, Rab3d, Rgs4, Sel1l, Slc1a4, Slc40a1, Slc6a9, Slc7a8, Slc9a6, Sod1, Sox9, Spink1, Tfrc, Tgfbr1, Tjp1, Tpp1, Vamp2, Wwtr1, Xbp1, Yap1
